Organism: Homo sapiens
Source: DSigDB
Evidence: PubChem bioassay activity

Targets (4):
- CHRM1 (cholinergic receptor muscarinic 1)
- CHRM4 (cholinergic receptor muscarinic 4)
- CHRM5 (cholinergic receptor muscarinic 5)
- DRD1 (dopamine receptor D1)

Compound: hyoscyamine
